# ATP-dependent helicase activity (GO:0008026)

Organism: Caenorhabditis elegans
Source: WormEnrichr library Coexpression Predicted GO Molecular Function 2018
Set type: genes predicted for the term from their co-expression with genes already linked to it

Genes (200):
aars-2 alkb-8 ama-1 ani-1 ani-2 apc-1 apc-17 arid-1 athp-2 atl-1 atm-1 bmk-1 C17G10.1 C27D9.1 cdc-48.1 cdc-48.2 cdk-11.1 cdk-2 cec-10 ced-3 cept-2 cgh-1 chl-1 chs-1 cku-70
clk-2 cmtr-1 cpb-3 cpsf-1 csr-1 cua-1 cul-3 cye-1 cyk-3 dcr-1 ddb-1 depd-5 dhc-1 dis-3 disl-2 dna-2 dog-1 drh-3 drp-1 eel-1 egg-4 egl-45 ego-1 elpc-1 emb-4
exo-1 F23H11.2 F52C6.3 fbf-1 fbf-2 fcd-2 gcn-2 gla-3 gld-1 gld-4 glh-1 glh-2 glh-3 glp-1 gly-14 gmps-1 gop-1 gpa-16 him-1 him-6 hira-1 hsp-90 icp-1 ima-2 imb-3
ipla-3 K02F3.12 K12D12.5 kca-1 kin-4 klp-18 klp-19 let-363 let-716 lex-1 luc-7L3 marc-6 mdt-17 met-2 mog-7 mre-11 mrp-4 mrp-7 msh-2 msh-5 msh-6 mtr-4 mut-7 natc-1 nfi-1
nfx-1 nmy-2 npp-10 npp-14 npp-7 npp-9 nte-1 ocrl-1 orc-1 par-3 par-4 parg-1 parp-1 pgap-1 phka-1 pifk-1A pik-1 plk-1 pms-2 pold-1 pole-1 polq-1 ppw-1 prde-1 prg-1
prp-8 psme-4 ptc-1 puf-8 qns-1 R06F6.8 rad-50 rcor-1 rde-1 rga-3 rgr-1 rme-2 rnp-8 rpb-2 rpc-1 rpn-1 rpn-2 rpoa-2 rrf-3 rtel-1 sart-3 scc-1 scc-3 sdha-2 sel-5
sep-1 sftb-1 sin-3 sinh-1 skih-2 smgl-2 spd-2 srgp-1 such-1 T05H10.1 T16G12.6 taf-1 taf-2 taf-6.2 tat-3 tbc-2 tbc-9 tbcd-1 tbck-1 thoc-2 tim-1 toe-1 trr-1 uba-1 uba-2
ubr-1 ubr-4 ufd-3 usp28 vha-7 vps-16 vps-35 vps-54 W06E11.1 wago-1 wee-1.3 wrn-1 xpb-1 xpc-1 xpd-1 xpf-1 xpo-3 Y48C3A.20 Y54E10A.11 Y57A10A.31 ythc-2 zfr-1 znfx-1 zyg-12 zyg-9
